Gene set: Monkeypox virus ribonucleotide reductase small subunit
Species: Homo sapiens
Database: Enrichr library Virus-Host PPI P-HIPSTer 2020
Set type: human proteins that interact, or are predicted to interact, with a virus or viral protein
Resource: http://phipster.org/

Genes (10):
- RRM2B (ribonucleotide reductase regulatory TP53 inducible subunit M2B)
- BRCA1 (BRCA1 DNA repair associated)
- GRB2 (growth factor receptor bound protein 2)
- FTHL17 (ferritin heavy chain like 17)
- STAT1 (signal transducer and activator of transcription 1)
- ATM (ATM serine/threonine kinase)
- RRM2 (ribonucleotide reductase regulatory subunit M2)
- STAT3 (signal transducer and activator of transcription 3)
- QKI (QKI, KH domain containing RNA binding)
- SRC (SRC proto-oncogene, non-receptor tyrosine kinase)
